# midbrain (part 5 of 5)

Organism: Danio rerio
Source: Alliance of Genome Resources curated wild-type expression
Aspect: zebrafish anatomy
Further genes annotated only to more specific terms: 1010

The brain region between the forebrain anteriorly and the hindbrain posteriorly, including the tectum dorsally and the midbrain tegmentum ventrally.

Genes expressed here, continued:
- slc6a4a: (Larval:Day 6, RT-PCR) PMID:17761399
- alpl: (Adult, RNA in situ) PMID:32770041; (Segmentation:26+ somites, RNA in situ) PMID:32770041; 5 more
- gabrr3b: (Larval:Day 5, RNA in situ) PMID:33737538
- cad: (Segmentation:14-19 somites, RNA in situ) PMID:15937129; (Segmentation:14-19 somites, RNA in situ); 1 more
- sb:cb322: (Pharyngula:Prim-15, RNA in situ); (Pharyngula:Prim-25, RNA in situ); 5 more
- sfrp1a: (Segmentation:20-25 somites, RNA in situ) PMID:16545988; (Segmentation:20-25 somites, RNA in situ) PMID:16504595; 3 more
- zgc:77375: (Segmentation:26+ somites, RNA in situ); (Segmentation:20-25 somites, RNA in situ); 1 more
- st8sia4: (Pharyngula:Prim-5, RNA in situ) PMID:18642128
- zgc:100829 (zgc:100829): (Segmentation:20-25 somites, RNA in situ); (Pharyngula:Prim-5, RNA in situ); 1 more
- slc3a2a: (Segmentation:14-19 somites, RNA in situ)
- pcbp3: (Pharyngula:Prim-5, RNA in situ) PMID:32007595
- abat: (Pharyngula:Prim-15, RNA in situ); (Pharyngula:Prim-25, RNA in situ); 2 more
- gabra3: (Larval:Day 5, RNA in situ) PMID:33737538
- lhfpl4a: (Pharyngula:Prim-5, RNA in situ) PMID:21742057
- slc26a2 (solute carrier family 26 member 2): (Pharyngula:Prim-5, RNA in situ) PMID:26375458
- robo3: (Segmentation:14-19 somites, RNA in situ)
- wls: (Pharyngula:Prim-25, RNA in situ); (Segmentation:14-19 somites, RNA in situ); 6 more
- csnk1da: (Pharyngula:Prim-25, RNA in situ) PMID:18064361; (Pharyngula:Prim-5, RNA in situ) PMID:18064361; 1 more
- cdkn1a: (Pharyngula:Prim-25, RNA in situ) PMID:26225764; (Hatching:Long-pec, RNA in situ) PMID:26225764
- cacnb4a: (Segmentation:14-19 somites, RNA in situ) PMID:18682574; (Pharyngula:Prim-5, RNA in situ) PMID:19035348
- sb:cb188: (Segmentation:20-25 somites, RNA in situ); (Pharyngula:Prim-15, RNA in situ); 3 more
- im:7145019: (Segmentation:20-25 somites, RNA in situ); (Segmentation:26+ somites, RNA in situ); 2 more
- naa10: (Pharyngula:Prim-5, RNA in situ) PMID:26251455; (Larval:Protruding-mouth, RNA in situ) PMID:26251455
- prkacaa: (Larval:Protruding-mouth, RNA in situ) PMID:30468770; (Hatching:Long-pec, RNA in situ) PMID:30468770
- col18a1a: (Segmentation:20-25 somites, RNA in situ); (Pharyngula:High-pec, RNA in situ); 6 more
- hspa5: (Pharyngula:High-pec, RNA in situ); (Hatching:Long-pec, RNA in situ)
- lamb2l: (Pharyngula:Prim-5, RNA in situ) PMID:19736328
- id:ibd3350 (id:ibd3350): (Pharyngula:Prim-5, RNA in situ)
- sb:cb571 (sb:cb571): (Segmentation:26+ somites, RNA in situ); (Pharyngula:Prim-5, RNA in situ); 2 more
- fgfr2: (Adult, RNA in situ) PMID:18666124; (Hatching:Pec-fin, RNA in situ) PMID:23850987; 10 more
- znf503: (Segmentation:14-19 somites, RNA in situ)
- chmp2ba: (Larval:Day 4, RNA in situ) PMID:30165106; (Larval:Protruding-mouth, RNA in situ) PMID:30165106; 1 more
- prr12b: (Larval:Protruding-mouth, RNA in situ) PMID:38674426
- lsg1: (Pharyngula:Prim-5, RNA in situ); (Segmentation:14-19 somites, RNA in situ); 4 more
- galca: (Pharyngula:Prim-5, RNA in situ) PMID:24463171
- tenm3: (Segmentation:26+ somites, RNA in situ) PMID:10495292; (Segmentation:10-13 somites, RNA in situ) PMID:10495292; 4 more
- celsr1b (cadherin EGF LAG seven-pass G-type receptor 1b): (Segmentation:26+ somites, RNA in situ) PMID:35213071
- en2b: (Adult, RT-PCR) PMID:16733737; (Segmentation:26+ somites, RNA in situ) PMID:24183937; 3 more
- wdr3: (Segmentation:14-19 somites, RNA in situ)
- bmp2a: (Hatching:Long-pec, RNA in situ); (Pharyngula:High-pec, RNA in situ)
- her5: (Segmentation:14-19 somites, RNA in situ)
- eif2s1b: (Pharyngula:Prim-5, RNA in situ); (Segmentation:20-25 somites, RNA in situ); 1 more
- fgfrl1b: (Pharyngula:Prim-25, RNA in situ); (Pharyngula:Prim-15, RNA in situ)
- gigyf2 (GRB10 interacting GYF protein 2): (Hatching:Long-pec, RNA in situ) PMID:20060621; (Pharyngula:Prim-5, RNA in situ) PMID:20060621
- aldob: (Segmentation:14-19 somites, RNA in situ)
- mbd3b: (Segmentation:26+ somites, RNA in situ); (Pharyngula:Prim-25, RNA in situ); 4 more
- badb: (Pharyngula:Prim-5, RNA in situ) PMID:34063300; (Segmentation:14-19 somites, RNA in situ) PMID:34063300
- dusp1: (Pharyngula:High-pec, RNA in situ); (Segmentation:14-19 somites, RNA in situ); 3 more
- cdh7a: (Segmentation:14-19 somites, RNA in situ) PMID:16774849; (Pharyngula:Prim-5, RNA in situ) PMID:16774849
- mllt10: (Hatching:Long-pec, RNA in situ) PMID:21103407
- im:7159538: (Pharyngula:High-pec, RNA in situ); (Segmentation:26+ somites, RNA in situ); 5 more
- ntrk3b: (Pharyngula:Prim-5, RNA in situ) PMID:33391871
- necab1: (Larval:Protruding-mouth, RNA in situ) PMID:19035353; (Hatching:Long-pec, RNA in situ); 1 more
- nav2b: (Segmentation:20-25 somites, RNA in situ); (Pharyngula:Prim-5, RNA in situ); 4 more
- cd276: (Hatching:Pec-fin, immunohistochemistry) PMID:25490391
- txnb: (Hatching:Long-pec, RNA in situ) PMID:31310794
- mef2d: (Pharyngula:Prim-5, RNA in situ) PMID:20652955
- veph1: (Pharyngula:High-pec, RNA in situ); (Hatching:Long-pec, RNA in situ); 2 more
- ass1: (Larval:Protruding-mouth, RNA in situ) PMID:38113552; (Pharyngula:Prim-5, RNA in situ) PMID:38113552
- gria3b: (Segmentation:14-19 somites, RNA in situ)
- lhx2b: (Pharyngula:Prim-15, RNA in situ) PMID:16436624; (Hatching:Long-pec, RNA in situ) PMID:16436624
- rab11fip4a: (Pharyngula:Prim-15, RNA in situ) PMID:16457799
- tgds: (Pharyngula:Prim-15, RNA in situ) PMID:41159851; (Pharyngula:Prim-5, RNA in situ) PMID:41159851; 1 more
- csgalnact2: (Pharyngula:Prim-25, RNA in situ) PMID:23703795
- tfap2d (transcription factor AP-2 delta (activating enhancer binding protein 2 delta)): (Pharyngula:Prim-25, RNA in situ) PMID:20862309; (Pharyngula:Prim-5, RNA in situ) PMID:22241841; 1 more
- pum3: (Segmentation:20-25 somites, RNA in situ); (Pharyngula:High-pec, RNA in situ); 6 more
- foxl1: (Segmentation:14-19 somites, RNA in situ) PMID:16980626; (Segmentation:10-13 somites, RNA in situ) PMID:16980626; 1 more
- nipblb: (Pharyngula:Prim-5, RNA in situ) PMID:24136230
- gal: (Hatching:Long-pec, RNA in situ) PMID:22522977
- prdm14: (Segmentation:20-25 somites, RNA in situ) PMID:23136389
- tmsb2: (Segmentation:20-25 somites, RNA in situ) PMID:24732964
- khdrbs1b: (Larval:Day 5, RNA in situ); (Segmentation:20-25 somites, RNA in situ); 5 more
- wnt7aa: (Larval:Protruding-mouth, RNA in situ) PMID:26713625; (Hatching:Long-pec, RNA in situ) PMID:26713625; 4 more
- lhx1b: (Pharyngula:Prim-5, RNA in situ) PMID:9264264
- nutf2l: (Segmentation:26+ somites, RNA in situ); (Segmentation:14-19 somites, RNA in situ); 2 more
- sox13: (Pharyngula:Prim-25, RNA in situ); (Pharyngula:Prim-5, RNA in situ); 4 more
- chga: (Larval:Days 7-13, RNA in situ) PMID:18586978
- igf2b: (Hatching:Long-pec, RNA in situ) PMID:24929032; (Pharyngula:Prim-5, RNA in situ) PMID:24929032
- zic4: (Pharyngula:Prim-5, RNA in situ) PMID:18191121; (Pharyngula:Prim-5, RNA in situ); 10 more
- hspb8: (Pharyngula:High-pec, RNA in situ) PMID:18161059; (Pharyngula:Prim-25, RNA in situ) PMID:18161059; 2 more
- si:ch211-204c21.1: (Segmentation:14-19 somites, RNA in situ)
- caska (calcium/calmodulin dependent serine protein kinase a): (Pharyngula:Prim-25, RNA in situ); (Pharyngula:Prim-15, RNA in situ)
- chac1: (Pharyngula:Prim-5, RNA in situ) PMID:31189567
- hadhaa: (Pharyngula:Prim-5, RNA in situ); (Segmentation:20-25 somites, RNA in situ); 2 more
- phb1: (Segmentation:14-19 somites, RNA in situ)
- tgfa: (Larval:Day 5, RNA in situ) PMID:28648499
- spg11: (Larval:Day 4, RNA in situ) PMID:30165106; (Larval:Protruding-mouth, RNA in situ) PMID:30165106
- npm1a: (Segmentation:14-19 somites, RNA in situ)
- wnt4: (Hatching:Long-pec, RNA in situ) PMID:26713625; (Larval:Protruding-mouth, RNA in situ) PMID:26713625; 2 more
- rsad2: (Larval:Day 5, RNA in situ) PMID:36309322; (Larval:Protruding-mouth, RNA in situ) PMID:36309322
- zgc:66433: (Segmentation:14-19 somites, RNA in situ)
- irx3b: (Segmentation:14-19 somites, RNA in situ) PMID:16217788; (Pharyngula:Prim-5, RNA in situ) PMID:16217788; 1 more
- im:7138882: (Pharyngula:Prim-15, RNA in situ); (Pharyngula:Prim-25, RNA in situ)
- rgcc: (Pharyngula:Prim-25, RNA in situ); (Pharyngula:Prim-15, RNA in situ); 6 more
- pdlim2: (Hatching:Long-pec, RNA in situ) PMID:17045553
- gars1: (Pharyngula:Prim-5, RNA in situ); (Pharyngula:Prim-5, RNA in situ) PMID:27008886; 6 more
- tdh: (Segmentation:14-19 somites, RNA in situ); (Pharyngula:Prim-15, RNA in situ); 1 more
- dscama: (Segmentation:26+ somites, RNA in situ) PMID:15708557
- lrp8: (Pharyngula:Prim-5, RNA in situ) PMID:22364494; (Segmentation:20-25 somites, RNA in situ) PMID:22364494
- zc4h2 (zinc finger, C4H2 domain containing): (Pharyngula:Prim-5, RNA in situ) PMID:23623388; (Hatching:Long-pec, RNA in situ) PMID:23623388
- naalad2 (N-acetylated alpha-linked acidic dipeptidase 2): (Pharyngula:High-pec, RNA in situ); (Hatching:Long-pec, RNA in situ)
- peli1b: (Segmentation:14-19 somites, RNA in situ) PMID:30716445
- rps17 (ribosomal protein S17): (Segmentation:14-19 somites, RNA in situ)
- ltv1 (LTV1 ribosome biogenesis factor): (Segmentation:20-25 somites, RNA in situ); (Segmentation:26+ somites, RNA in situ); 2 more
- sbno1: (Pharyngula:Prim-5, RNA in situ) PMID:20503374
- helt: (Hatching:Long-pec, immunohistochemistry) PMID:21452233; (Adult, RNA in situ) PMID:21452233; 1 more
- arl5c: (Segmentation:26+ somites, RNA in situ); (Segmentation:20-25 somites, RNA in situ); 3 more
- dnaaf4 (dynein axonemal assembly factor 4): (Pharyngula:Prim-25, RNA in situ); (Pharyngula:Prim-15, RNA in situ)
- hspd1: (Segmentation:14-19 somites, RNA in situ)
- syt13: (Larval:Day 5, RNA in situ); (Pharyngula:Prim-25, RNA in situ); 1 more
- ddx46 (DEAD-box helicase 46): (Larval:Day 4, RNA in situ) PMID:22442707
- gnrh2 (gonadotropin releasing hormone 2): (Hatching:Long-pec, RNA in situ) PMID:16132106; (Hatching:Long-pec, RNA in situ) PMID:16291787; 10 more
- chata: (Hatching:Long-pec, RNA in situ) PMID:32948826
- st8sia3: (Hatching:Long-pec, RNA in situ) PMID:18642128
- wnt16: (Segmentation:14-19 somites, RNA in situ)
- znf644b: (Pharyngula:Prim-5, RNA in situ) PMID:27546533
- nlk2 (nemo-like kinase, type 2): (Pharyngula:Prim-5, RNA in situ) PMID:22373574
- klf9: (Larval:Day 6, RNA in situ) PMID:25255244
- foxa2: (Segmentation:26+ somites, RNA in situ) PMID:7600991; (Segmentation:20-25 somites, RNA in situ) PMID:7600991; 8 more
- sall3b: (Pharyngula:Prim-5, RNA in situ) PMID:38850245
- tmem230b (transmembrane protein 230b): (Pharyngula:Prim-5, RNA in situ) PMID:28542953; (Hatching:Long-pec, RNA in situ) PMID:28542953
- epha7 (eph receptor A7): (Segmentation:20-25 somites, RNA in situ) PMID:8806819; (Pharyngula:Prim-25, RNA in situ) PMID:8806819; 1 more
- timm13: (Segmentation:14-19 somites, RNA in situ)
- ifrd2: (Segmentation:14-19 somites, RNA in situ)
- dlgap5: (Pharyngula:High-pec, RNA in situ); (Hatching:Long-pec, RNA in situ)
- her4.2: (Segmentation:14-19 somites, RNA in situ); (Pharyngula:Prim-25, RNA in situ); 5 more
- slc44a4: (Pharyngula:Prim-5, RNA in situ) PMID:28013291; (Hatching:Long-pec, RNA in situ) PMID:28013291; 1 more
- sim1a: (Hatching:Long-pec, RNA in situ) PMID:19234064; (Hatching:Long-pec, RNA in situ) PMID:16691572; 7 more
- gabrg1: (Larval:Day 5, RNA in situ) PMID:33737538
- nlgn4xb: (Larval:Protruding-mouth, RNA in situ) PMID:20034102; (Larval:Day 5, RNA in situ) PMID:20034102
- lrrc4.1: (Pharyngula:Prim-5, RNA in situ) PMID:19765300
- pdlim7: (Larval:Day 4, RNA in situ) PMID:17937393; (Pharyngula:Prim-5, RNA in situ) PMID:17937393; 2 more
- cygb2: (Larval:Protruding-mouth, RNA in situ) PMID:33358912
- tpi1b: (Pharyngula:High-pec, RNA in situ); (Segmentation:20-25 somites, RNA in situ); 5 more
- nkx6-1: (Pharyngula:Prim-5, RNA in situ) PMID:25528982; (Pharyngula:Prim-5, RNA in situ) PMID:21115611
- mthfd1b (methylenetetrahydrofolate dehydrogenase (NADP+ dependent) 1b): (Segmentation:14-19 somites, RNA in situ)
- arf4b: (Larval:Protruding-mouth, RNA in situ) PMID:23000284
- pcsk1: (Adult, RT-PCR) PMID:19332069
- mmp25b: (Pharyngula:Prim-5, RNA in situ) PMID:25074687; (Pharyngula:Prim-25, RNA in situ) PMID:25074687
- chst11: (Pharyngula:Prim-25, RNA in situ) PMID:25793894; (Hatching:Pec-fin, RNA in situ) PMID:25793894; 2 more
- pola1: (Segmentation:14-19 somites, RNA in situ)
- vwc2l: (Pharyngula:Prim-25, RNA in situ) PMID:19852960
- myt1a: (Pharyngula:Prim-5, RNA in situ) PMID:38850245
- wu:fb17b11: (Pharyngula:Prim-25, RNA in situ); (Hatching:Long-pec, RNA in situ); 1 more
- thsd7aa: (Hatching:Long-pec, RNA in situ) PMID:21520329
- nat10: (Segmentation:14-19 somites, RNA in situ)
- slc2a12: (Segmentation:14-19 somites, RNA in situ)
- rnf41: (Pharyngula:Prim-25, RNA in situ) PMID:21596016; (Hatching:Long-pec, RNA in situ) PMID:21596016; 1 more
- nrp2b: (Pharyngula:Prim-25, RNA in situ); (Pharyngula:Prim-15, RNA in situ)
- pprc1 (PPARG related coactivator 1): (Segmentation:14-19 somites, RNA in situ)
- hes1: (Pharyngula:Prim-5, RNA in situ); (Pharyngula:Prim-5, RNA in situ) PMID:16364449; 12 more
- im:7145949: (Hatching:Long-pec, RNA in situ); (Pharyngula:High-pec, RNA in situ); 6 more
- im:7159607: (Hatching:Long-pec, RNA in situ); (Pharyngula:High-pec, RNA in situ)
- top2b: (Segmentation:26+ somites, RNA in situ) PMID:22111588; (Larval:Protruding-mouth, RNA in situ) PMID:22111588
- vegfaa: (Hatching:Long-pec, RNA in situ) PMID:33517449; (Pharyngula:Prim-5, RNA in situ) PMID:29037991; 1 more
- gart: (Segmentation:14-19 somites, RNA in situ)
- prdx3: (Segmentation:14-19 somites, RNA in situ)
- rtca: (Hatching:Long-pec, RNA in situ); (Pharyngula:High-pec, RNA in situ)
- bicd2b: (Hatching:Long-pec, RNA in situ) PMID:36068540
- atrn: (Pharyngula:Prim-5, RNA in situ) PMID:28924386
- nfixb: (Larval:Protruding-mouth, RNA in situ) PMID:23482488
- gmps: (Segmentation:14-19 somites, RNA in situ)
- pcsk9: (Adult, RNA in situ) PMID:39551948
- lhx1a: (Segmentation:26+ somites, RNA in situ); (Hatching:Long-pec, RNA in situ); 7 more
- mycn: (Pharyngula:Prim-5, RNA in situ) PMID:15661639; (Segmentation:10-13 somites, RNA in situ) PMID:15661639
- med24: (Hatching:Long-pec, RNA in situ) PMID:16396911
- trim8b: (Hatching:Long-pec, RNA in situ) PMID:23118857; (Segmentation:14-19 somites, RNA in situ) PMID:23118857
- wnt8b: (Pharyngula:High-pec, RNA in situ); (Segmentation:14-19 somites, RNA in situ) PMID:7600994; 9 more
- slbp: (Pharyngula:Prim-25, RNA in situ); (Pharyngula:Prim-15, RNA in situ); 2 more
- dab1b: (Segmentation:20-25 somites, RNA in situ) PMID:22364494; (Pharyngula:Prim-5, RNA in situ) PMID:22364494; 1 more
- khdrbs1a: (Larval:Protruding-mouth, RNA in situ); (Pharyngula:Prim-25, RNA in situ); 3 more
- im:7159260: (Pharyngula:Prim-25, RNA in situ); (Pharyngula:High-pec, RNA in situ); 6 more
- smad1: (Pharyngula:Prim-5, RNA in situ); (Segmentation:20-25 somites, RNA in situ); 2 more
- ncam1a (neural cell adhesion molecule 1a): (Segmentation:20-25 somites, RNA in situ) PMID:11461158; (Segmentation:10-13 somites, RNA in situ) PMID:11461158; 2 more
- psenen: (Pharyngula:Prim-5, RNA in situ) PMID:16464238
- wnt7ba: (Segmentation:14-19 somites, RNA in situ) PMID:21300182; (Hatching:Long-pec, RNA in situ) PMID:26713625; 3 more
- fosl2: (Pharyngula:Prim-5, RNA in situ) PMID:36077499; (Hatching:Long-pec, RNA in situ) PMID:36077499
- mrps16: (Segmentation:14-19 somites, RNA in situ)
- nap1l1: (Segmentation:14-19 somites, RNA in situ)
- ahcy: (Segmentation:14-19 somites, RNA in situ)
- si:ch211-285f17.1: (Pharyngula:Prim-5, RNA in situ)
- pla2g4ab: (Pharyngula:Prim-5, RNA in situ) PMID:26644349
- marcksl1a: (Pharyngula:Prim-25, RNA in situ); (Pharyngula:Prim-15, RNA in situ)
- mecp2: (Pharyngula:Prim-5, RNA in situ) PMID:28371371
- sb:cb222: (Pharyngula:Prim-15, RNA in situ); (Pharyngula:Prim-5, RNA in situ); 4 more
- vim: (Pharyngula:Prim-5, immunohistochemistry) PMID:9860133; (Pharyngula:Prim-25, RNA in situ); 11 more
- abca1a: (Pharyngula:Prim-15, RNA in situ); (Pharyngula:Prim-5, RNA in situ); 3 more
- csf1ra: (Larval:Protruding-mouth, RNA in situ) PMID:28724755
- ncs1a: (Pharyngula:Prim-25, RNA in situ) PMID:15898063
- csnk1g2a: (Hatching:Long-pec, RNA in situ) PMID:18064361; (Pharyngula:Prim-5, RNA in situ) PMID:18064361
- nr2e1: (Segmentation:14-19 somites, RNA in situ)
- arl3l2: (Pharyngula:Prim-25, RNA in situ); (Pharyngula:Prim-15, RNA in situ)
- fndc3a: (Hatching:Long-pec, RNA in situ) PMID:31527654; (Pharyngula:Prim-5, RNA in situ) PMID:31527654; 2 more
- nes: (Hatching:Long-pec, RNA in situ) PMID:33517449; (Larval:Protruding-mouth, RNA in situ) PMID:33517449
- mb: (Larval:Day 4, RNA in situ) PMID:19378255; (Larval:Day 5, RNA in situ) PMID:19378255
- fosaa: (Pharyngula:Prim-5, RNA in situ) PMID:36077499
- casp9: (Larval:Day 4, RNA in situ) PMID:29791492; (Hatching:Long-pec, RNA in situ) PMID:29791492; 1 more
- ywhae2: (Segmentation:14-19 somites, RNA in situ) PMID:17127101
- cd82a: (Pharyngula:Prim-5, RNA in situ)
- letm1: (Adult, RNA in situ) PMID:35697381
- her2: (Segmentation:14-19 somites, RNA in situ) PMID:25446033; (Hatching:Long-pec, RNA in situ) PMID:25948585; 2 more
- ppp3r1a: (Pharyngula:Prim-5, RNA in situ) PMID:20652955
- npm3: (Segmentation:14-19 somites, RNA in situ)
- rnd3a: (Pharyngula:Prim-5, RNA in situ); (Segmentation:14-19 somites, RNA in situ)
- grin1a: (Pharyngula:Prim-5, RNA in situ) PMID:16123982; (Adult, RT-PCR) PMID:17258920; 1 more
- phf21ab: (Hatching:Long-pec, RNA in situ) PMID:22770980; (Pharyngula:Prim-5, RNA in situ) PMID:22770980
- fpgs: (Segmentation:14-19 somites, RNA in situ)
- camk2g2: (Hatching:Long-pec, RNA in situ) PMID:17103413; (Larval:Protruding-mouth, RNA in situ) PMID:17103413
- lmo7a: (Pharyngula:Prim-5, RNA in situ) PMID:19035355; (Larval:Day 4, RNA in situ) PMID:19035355
- nfixa: (Larval:Protruding-mouth, RNA in situ) PMID:23482488
- cldn5a: (Pharyngula:Prim-5, RNA in situ) PMID:20653957; (Segmentation:10-13 somites, RNA in situ) PMID:20080584
- zgc:112052: (Pharyngula:Prim-5, RNA in situ) PMID:33425903; (Pharyngula:Prim-5, RNA in situ); 1 more
- agrn: (Segmentation:20-25 somites, RNA in situ); (Pharyngula:Prim-5, RNA in situ); 5 more
- hnrnpaba: (Larval:Day 5, RNA in situ)
- s100t: (Hatching:Long-pec, RNA-seq) PMID:41650465
- ephb3a: (Segmentation:20-25 somites, RNA in situ); (Segmentation:26+ somites, RNA in situ); 4 more
- trim8a: (Larval:Protruding-mouth, RNA in situ) PMID:23118857
- sim2: (Pharyngula:Prim-15, RNA in situ); (Segmentation:26+ somites, RNA in situ); 5 more
- txnrd3: (Segmentation:20-25 somites, RNA in situ); (Pharyngula:Prim-5, RNA in situ); 1 more
- dock8 (dedicator of cytokinesis 8): (Hatching:Long-pec, RNA in situ); (Pharyngula:High-pec, RNA in situ)
- naprt: (Segmentation:14-19 somites, RNA in situ)
- pals1a: (Pharyngula:Prim-5, immunohistochemistry) PMID:19051268
- dbx1b: (Segmentation:26+ somites, RNA in situ) PMID:25212830; (Hatching:Long-pec, RNA in situ) PMID:25212830; 3 more
- clstn1: (Pharyngula:Prim-15, RNA in situ); (Hatching:Long-pec, RNA in situ) PMID:25463516; 2 more
- shmt1 (serine hydroxymethyltransferase 1 (soluble)): (Segmentation:14-19 somites, RNA in situ)
- six3b (SIX homeobox 3b): (Hatching:Long-pec, RNA in situ); (Pharyngula:High-pec, RNA in situ)
- grin1b: (Adult, RT-PCR) PMID:17258920; (Hatching:Long-pec, RNA in situ) PMID:16123982
- vgll4l: (Pharyngula:Prim-5, RNA in situ) PMID:29454044
- pcbp4: (Pharyngula:Prim-5, RNA in situ) PMID:32007595
- zic3: (Segmentation:10-13 somites, RNA in situ) PMID:30716445; (Segmentation:14-19 somites, RNA in situ); 7 more
- sfrp5: (Segmentation:10-13 somites, RNA in situ) PMID:16504595; (Segmentation:14-19 somites, RNA in situ) PMID:16504595; 1 more
- tars1: (Pharyngula:Prim-5, RNA in situ) PMID:30902983; (Larval:Protruding-mouth, RNA in situ) PMID:30902983
- sars1: (Pharyngula:Prim-5, RNA in situ) PMID:19423848
- nr2f2 (nuclear receptor subfamily 2, group F, member 2): (Pharyngula:Prim-5, RNA in situ) PMID:22836912; (Segmentation:14-19 somites, RNA in situ); 2 more
- gadd45gb.1: (Segmentation:14-19 somites, RNA in situ)
- sipa1l2a: (Segmentation:20-25 somites, RNA in situ); (Pharyngula:Prim-25, RNA in situ); 3 more
- rhbdl3: (Segmentation:14-19 somites, RNA in situ)
- si:ch211-279m15.1: (Pharyngula:Prim-5, RNA in situ)
- scpep1: (Pharyngula:Prim-25, RNA in situ); (Pharyngula:Prim-15, RNA in situ)
- nlgn4xa: (Larval:Protruding-mouth, RNA in situ) PMID:20034102; (Larval:Day 5, RNA in situ) PMID:20034102; 1 more
- pdcd11: (Segmentation:14-19 somites, RNA in situ)
- mid1ip1b: (Pharyngula:Prim-15, RNA in situ); (Segmentation:14-19 somites, RNA in situ); 1 more
- slc25a27: (Adult, RNA in situ) PMID:21464954
- shhb: (Pharyngula:Prim-25, RNA in situ) PMID:14660549
- eif4a2: (Segmentation:14-19 somites, RNA in situ)
- doc2b: (Larval:Day 5, RNA in situ) PMID:40597089; (Hatching:Long-pec, RNA in situ) PMID:40597089; 1 more
- dpysl5a (dihydropyrimidinase like 5a): (Segmentation:14-19 somites, RNA in situ) PMID:15922676
- kcnab1a: (Segmentation:26+ somites, RNA in situ); (Segmentation:14-19 somites, RNA in situ); 4 more
- ndufa7: (Segmentation:14-19 somites, RNA in situ)
- llph: (Segmentation:14-19 somites, RNA in situ)
- sncgb: (Larval:Protruding-mouth, immunohistochemistry) PMID:19235732
- pald1a: (Segmentation:14-19 somites, RNA in situ); (Pharyngula:High-pec, RNA in situ); 1 more
- klf15: (Segmentation:14-19 somites, RNA in situ)
- imp4: (Segmentation:14-19 somites, RNA in situ)
- rbp5: (Pharyngula:Prim-15, RNA in situ); (Segmentation:14-19 somites, RNA in situ); 3 more
- camk2d2: (Larval:Protruding-mouth, RNA in situ) PMID:17103413; (Hatching:Long-pec, RNA in situ) PMID:17103413
- trmt1: (Pharyngula:Prim-15, RNA in situ); (Segmentation:20-25 somites, RNA in situ); 4 more
- atp6v0cb: (Larval:Day 5, RNA in situ); (Hatching:Long-pec, RNA in situ); 3 more
- nr2f6b: (Segmentation:26+ somites, RNA in situ); (Pharyngula:Prim-15, RNA in situ); 4 more
- polr3gla: (Segmentation:14-19 somites, RNA in situ)
- gfap: (Pharyngula:Prim-15, RNA in situ); (Pharyngula:Prim-15, RNA in situ) PMID:36497160; 8 more
- ncam1b: (Pharyngula:Prim-25, RNA in situ); (Segmentation:20-25 somites, RNA in situ) PMID:11461158; 8 more
- slc7a6os: (Segmentation:26+ somites, RNA in situ) PMID:25803583
- exosc8: (Segmentation:14-19 somites, RNA in situ)
- atf5b: (Pharyngula:Prim-5, RNA in situ) PMID:32663618; (Larval:Day 4, RNA in situ) PMID:35226401; 2 more
- npy8br: (Larval:Day 4, RNA in situ) PMID:15891072; (Hatching:Long-pec, RNA in situ) PMID:15891072; 2 more
- slitrk1: (Hatching:Long-pec, RNA in situ) PMID:24123428
- enc3 (ectodermal-neural cortex 3): (Segmentation:26+ somites, RNA in situ); (Segmentation:20-25 somites, RNA in situ); 1 more
- rassf8b: (Segmentation:20-25 somites, RNA in situ); (Pharyngula:Prim-5, RNA in situ); 3 more
- hes3: (Pharyngula:Prim-15, RNA in situ); (Segmentation:26+ somites, RNA in situ); 4 more
- chrd: (Hatching:Long-pec, RNA in situ) PMID:20226780; (Pharyngula:Prim-5, RNA in situ) PMID:20226780
- mrpl37 (mitochondrial ribosomal protein L37): (Segmentation:14-19 somites, RNA in situ); (Pharyngula:Prim-5, RNA in situ); 2 more
- plekhg4: (Segmentation:14-19 somites, RNA in situ)
- kcnj10b: (Larval:Protruding-mouth, RNA in situ) PMID:23471908; (Larval:Day 4, RNA in situ) PMID:23471908; 1 more
- ap1m1: (Pharyngula:Prim-5, RNA in situ) PMID:24123392
- tomm20a: (Segmentation:14-19 somites, RNA in situ)
- gnao1b: (Pharyngula:Prim-25, RNA in situ); (Pharyngula:Prim-15, RNA in situ)
- myh14: (Hatching:Long-pec, RNA in situ) PMID:23665442; (Larval:Protruding-mouth, RNA in situ) PMID:23665442
- sb:cb743: (Pharyngula:Prim-15, RNA in situ); (Hatching:Long-pec, RNA in situ); 2 more
- poc5: (Hatching:Long-pec, RNA in situ) PMID:25642776; (Larval:Protruding-mouth, RNA in situ) PMID:25642776
- casp2: (Hatching:Long-pec, RNA in situ) PMID:29791492; (Pharyngula:Prim-5, RNA in situ) PMID:29791492; 2 more
- gfod2: (Pharyngula:Prim-25, RNA in situ) PMID:32197942; (Adult, RNA in situ) PMID:32197942; 2 more
- siae: (Segmentation:26+ somites, RNA in situ) PMID:28922741
- dennd5b: (Segmentation:26+ somites, RNA in situ) PMID:40996562; (Pharyngula:Prim-5, RNA in situ) PMID:40996562; 1 more
- sb:cb1050: (Segmentation:14-19 somites, RNA in situ)
- aamp: (Segmentation:26+ somites, RNA in situ); (Pharyngula:Prim-15, RNA in situ); 4 more
- zfpm2a: (Hatching:Long-pec, RNA in situ) PMID:16316643
- nox1: (Pharyngula:Prim-25, RNA in situ) PMID:26662995; (Pharyngula:Prim-5, RNA in situ) PMID:26662995; 1 more
- lifrb: (Pharyngula:Prim-5, RNA in situ) PMID:18201692
- btbd6a: (Pharyngula:Prim-5, RNA in situ) PMID:20080956; (Segmentation:20-25 somites, RNA in situ) PMID:20080956
- nip7: (Segmentation:14-19 somites, RNA in situ)
- lmx1bb: (Pharyngula:Prim-5, RNA in situ) PMID:17024299; (Pharyngula:Prim-5, RNA in situ) PMID:15944182; 2 more
- rassf1: (Segmentation:14-19 somites, RNA in situ); (Pharyngula:Prim-5, RNA in situ); 2 more
- eif4g1b: (Segmentation:20-25 somites, RNA in situ)
- dtx1: (Larval:Protruding-mouth, RNA in situ) PMID:26714454; (Pharyngula:Prim-5, RNA in situ) PMID:26714454; 2 more
- cxadr: (Pharyngula:Prim-15, RNA in situ); (Pharyngula:Prim-25, RNA in situ)
- dkk3a: (Larval:Protruding-mouth, RNA in situ) PMID:21889616

Identifier: ZFA:0000128
Synonyms: mesencephalon
Parent terms: is a anatomical entity; is a multi-tissue structure; part of brain
Child terms with annotated genes: tectal ventricle (32); tegmentum (713); optic tectum (1431); torus longitudinalis (97); torus semicircularis (73); midbrain nucleus (73); region of the nucleus of the medial longitudinal fascicle (2); ventro-caudal cluster (21)
